Compound: Trilostane
Species: Homo sapiens
Database: DSigDB
Evidence: PubChem bioassay activity

Targets (5):
- AR (androgen receptor): Potency 0.0531 uM; Ratio Potency (uM) 0.15089 uM; Ratio Potency (uM) 0.26499 uM; Potency 1.5355 uM
- ESR1 (estrogen receptor 1): Potency 16.7855 uM; Potency 27.306 uM
- HSPB1 (heat shock protein family B (small) member 1)
- NFE2L2 (NFE2 like bZIP transcription factor 2): Ratio Potency (uM) 22.8157 uM; Potency 23.7083 uM; Ratio Potency (uM) 29.4844 uM; Potency 30.6379 uM
- NR3C1 (nuclear receptor subfamily 3 group C member 1)
